Organism: Homo sapiens
Source: Probes & Drugs

Targets (9):
- CHRM4 (cholinergic receptor muscarinic 4): agonist; biochemical pActivity 4.7; cellular pActivity 5.2
- MACHR-A: biochemical pActivity 4.87
- CHRM5 (cholinergic receptor muscarinic 5): biochemical pActivity 8.25
- CHRM1 (cholinergic receptor muscarinic 1): agonist; biochemical pActivity 4.6; cellular pActivity 5.1
- CHRM3 (cholinergic receptor muscarinic 3): biochemical pActivity 8.25
- MEN1 (menin 1): biochemical pActivity 4.4
- CHRM2 (cholinergic receptor muscarinic 2): biochemical pActivity 8.25
- KMT2A (lysine methyltransferase 2A): biochemical pActivity 4.4
- MAPT (microtubule associated protein tau): biochemical pActivity 4.35

Compound: methylfurmethide
